Gene list: VM-CUB-1
Species: Homo sapiens
Database: Harmonizome dataset GDSC Cell Line Gene Expression Profiles
Description: disease: carcinoma, transitional cell (Cell Line Ontology, CLO_0009545)
Set type: cell line
Association: gene-cell line associations by differential expression of gene across cell lines
Measurement: gene expression by microarray

High expression (111):
USO1 ITGB6 HDGFL3 TBL1XR1 DPY19L4 MMP10 NUP54 G3BP2 EGFL6 PLEKHA1 GLUD2 SEC62 ZFAND1 UBA6 TGM1 RCE1 WNT16 ADAMTS20 TINAGL1 PAX9 SLC38A2 EMC2 ALS2CL LY6D IKZF2
POLD4 GJB5 FGFBP1 MMP13 PTBP3 NET1 SLC3A2 TMEM135 ADAM10 NIPAL2 XIAP SPCS3 GLUD1 GDPD2 TASP1 ADK IQCH SAMD9 RYK CA2 KLF5 BCAP29 DHRS9 ITGA6 GSTP1
RCHY1 SYPL1 BBS7 SLCO1A2 SLCO1B1 ALDH3A1 TP63 ANO1 HTR2C S100A10 KRT6B PRKCI ZBTB6 SPTLC1 MMP28 FAM3C YWHAZ PDCD6 ATP1B3 COL17A1 KDM2A MKKS DSG3 GABRG2 FZD6
LOC400655 IGFBP6 ATRX ARHGEF3 F3 RARG KCTD9 AGPS MMP12 MYNN SERPINA7 DENND4A RNF7 PTHLH SOS2 SSH3 MINDY2 BCL10 SCGB1A1 RPA3 FOS ECM1 S100A2 RIDA MYCBP
NCKAP1 IL1A BMAL2 OR5I1 SNX16 ITGA2 GPR87 EML2 PPP4R4 STK4 SLCO1B3

Low expression (210):
TAF7, CDK5R1, HLA-DPA1, CCKAR, PKIG, PACRG, PDE6B, GFOD3P, LOC390998, GPR37, SNTB1, BAG6, SOX30, SPHK2, SCARF1, FLJ11710, ENPP1, ELP6, DBH, SLC7A8, DXO, TACR3, PLG, SLC22A1, LANCL2,
TLN1, PCP4, ROR1, CCDC88C, LHX1, RPS27L, SFRP5, PDLIM3, LPIN2, NUP210, PPM1E, NCOR2, CHRNA6, APC2, CLCN7, SNRPN, ALDOB, PPIF, ABCF1, MAZ, GAMT, KIAA1661, HTR1B, RFNG, H3-4,
CNPY3, IFNA8, BRSK2, PEBP1, PNPLA3, GZMH, TRAF5, AP3D1, GIPR, ASTN2, RUNX3, VKORC1, ATP6V1G2, A2M, TAOK2, SLC19A1, REPIN1, ZNF282, FAM107A, NPDC1, PFAS, GTF3C1, GALR2, METTL13, CES1,
CLUH, GRIK5, ABCD1, EIF4E2, SLC24A3, COL1A2, ATP1B2, GPR3, PTGIS, ROBO3, WBP11, GSG1, MC5R, GCN1, RGS14, CCL2, CGREF1, CPVL, SRM, COQ8A, PCDHA6, NOL6, H2BC13, INHBC, ABCC2,
SAGE1, XPO6, ZBTB43, LY9, ZNF142, TELO2, HSPA8, EPS15L1, EHMT2, INPPL1, GJA4, KCNH1, LCE2B, EVL, CD6, EN2, ANXA6, UBE2O, ARHGAP17, ASIC3, VARS1, FZD8, FMO1, FCAR, MSI1,
UBE2G2, NME1, ACOX2, TNPO2, DGKD, SLC1A4, RBM19, POMT2, CDX2, RIPPLY3, SLC25A22, HNRNPL, WRNIP1, CUTA, ZBTB10, HOXC5, DCTN1, KCNK7, CSNK2B, MGRN1, SCAMP5, RAB40C, PDE4B, LRIG1, ZNRF4,
OSBP2, MC2R, AZU1, USP18, CHPF2, PHKG1, CCR3, GTF3A, TGFBRAP1, PI4KA, ZNF350, CREB5, NDUFB2, SORBS2, MATN1, PMCH, KHSRP, RNF24, TMPRSS2, PRG3, IL26, NHP2, SPINK2, NAT10, ZNF76,
FGF18, LIME1, SCARB1, CABP1, SLC26A1, LOC57399, TFF2, ZNF335, FOXE3, NTRK3, ATP6V0C, QDPR, FKBP8, B3GAT1, HS1BP3, LOC202181, MVB12B, ASXL2, GPR35, CES1P1, RFX1, SRRT, ADCY9, TG, PRG2,
GNB3, AQP8, KIAA0087, BRD4, GJA5, PTBP1, FBXL8, NUP153, SEC61A1, LIPG
